GO term: L-ascorbic acid binding
Species: Schizosaccharomyces pombe
Database: Gene Ontology annotations
Description: Binding to L-ascorbic acid, (2R)-2-[(1S)-1,2-dihydroxyethyl]-4-hydroxy-5-oxo-2,5-dihydrofuran-3-olate; L-ascorbic acid is vitamin C and has co-factor and anti-oxidant activities in many species.
Identifier: GO:0031418
Synonyms: L-ascorbate binding; vitamin C binding
Parent terms: is a vitamin binding; is a carboxylic acid binding; is a monosaccharide binding; is a heterocyclic compound binding
Aspect: molecular function
Evidence codes: IEA electronic annotation

Genes annotated directly (1):
- ofd1 (2-oxoglutarate and Fe(2+) dioxygenase domain-containing protein 1): enables, IEA
